normal pressure hydrocephalus
Mus musculus, Rat Genome Database disease ontology annotations

A communicating hydrocephalus characterized by normal cerebrospinal fluid pressure, gait instability, cognitive decline, and impaired bladder control. Onset is usually in late adulthood.

Identifier: DOID:1572
Synonyms: Hakim's syndrome; Hakim syndrome; low pressure hydrocephalus; NPH; NPH (normal pressure hydrocephalus)
Parent terms: is a hydrocephalus; is a communicating hydrocephalus
Child terms with annotated genes: normal pressure hydrocephalus 1 (1)
Evidence codes: IAGP association of genotype and phenotype; ISO sequence orthology

Genes annotated directly (4):
- Ak9 (adenylate kinase 9): IAGP from MouseDO
- Cfap43 (cilia and flagella associated protein 43): IAGP from MouseDO; ISO from CTD; ISO from ClinVar PMID:25741868
- Cwh43 (cell wall biogenesis 43 C-terminal homolog): IAGP from MouseDO
- Pmpca (peptidase (mitochondrial processing) alpha): ISO from ClinVar
